# PARL

Organism: Homo sapiens
Source: miEAA, NPInter precursor

microRNAs (3):
hsa-mir-107, hsa-mir-1301, hsa-mir-137
